cellular response to retinoic acid (GO:0071300)
Danio rerio, FishEnrichr library GO Biological Process 2018

Set type: genes annotated to a Gene Ontology biological process

Genes (9):
- rarab (retinoic acid receptor, alpha b)
- brinp3b (BMP/retinoic acid inducible neural specific 3b)
- casp3a (caspase 3, apoptosis-related cysteine peptidase a)
- raraa (retinoic acid receptor, alpha a)
- brinp1 (BMP/retinoic acid inducible neural specific 1)
- brinp2 (BMP/retinoic acid inducible neural specific 2)
- rarga (retinoic acid receptor gamma a)
- brinp3a
- rargb (retinoic acid receptor, gamma b)
